Organism: Homo sapiens
Source: Human Phenotype Ontology gene annotations

Genes with this phenotype in their diseases (5):
- ABCB7 (ATP binding cassette subfamily B member 7): X-linked sideroblastic anemia with ataxia (OMIM:301310, 1/1)
- RPSA (ribosomal protein SA): familial isolated congenital asplenia (OMIM:271400)
- STIM1 (stromal interaction molecule 1): Stormorken syndrome (OMIM:185070)
- FADD (Fas associated via death domain): FADD-related immunodeficiency (OMIM:613759, 2/2)
- HMOX1 (heme oxygenase 1): Heme oxygenase-1 deficiency (ORPHA:562509, occasional)

Phenotype: Howell-Jolly bodies
Howell-Jolly bodies are small, intra-erythrocytic remnants of erythrocyte nuclei. These inclusions are solitary in each erythrocyte and strongly basophilic. These are often confused with overlying platelets, but can be distinguished by the presence of a halo around overlying platelets.
Identifier: HP:0032550
Parent terms: is a Erythrocyte inclusion bodies
